Organism: Homo sapiens
Source: Probes & Drugs

Targets (22):
- CHRM1 (cholinergic receptor muscarinic 1): biochemical pActivity 5.08
- CYP2D6 (cytochrome P450 family 2 subfamily D member 6 (gene/pseudogene)): biochemical pActivity 6.7
- FFP: biochemical pActivity 4.05
- FTL (ferritin light chain): biochemical pActivity 4.4
- GRIN1 (glutamate ionotropic receptor NMDA type subunit 1): biochemical pActivity 7.49
- GRIN2A (glutamate ionotropic receptor NMDA type subunit 2A): biochemical pActivity 7.49
- GRIN2B (glutamate ionotropic receptor NMDA type subunit 2B): biochemical pActivity 7.49
- GRIN2C (glutamate ionotropic receptor NMDA type subunit 2C): biochemical pActivity 7.49
- GRIN2D (glutamate ionotropic receptor NMDA type subunit 2D): biochemical pActivity 7.49
- GRIN3A (glutamate ionotropic receptor NMDA type subunit 3A): biochemical pActivity 7.49
- GRIN3B (glutamate ionotropic receptor NMDA type subunit 3B): biochemical pActivity 7.49
- KMT2A (lysine methyltransferase 2A): biochemical pActivity 4.55
- LMNA (lamin A/C): biochemical pActivity 8.25
- MAPT (microtubule associated protein tau): biochemical pActivity 5.35
- MEN1 (menin 1): biochemical pActivity 4.55
- MTOR (mechanistic target of rapamycin kinase): cellular pActivity 4.7
- PMP22 (peripheral myelin protein 22): biochemical pActivity 4.17
- SIGMAR1 (sigma receptor chaperone 1): biochemical pActivity 5.6
- TDP1 (tyrosyl-DNA phosphodiesterase 1): biochemical pActivity 6.7
- THPO (thrombopoietin): biochemical pActivity 4.8
- TP53 (tumor protein p53): biochemical pActivity 4.95
- TSHR (thyroid stimulating hormone receptor): biochemical pActivity 5.2

Compound: APTIGANEL
